Paganini-Miozzo syndrome
Homo sapiens, Rat Genome Database disease ontology annotations

A syndromic X-linked intellectual disability characterized by global developmental delay, impaired intellectual development, high myopia, and mild dysmorphic facial features that has material basis in hemizygous mutation in the HS6ST2 gene on chromosome Xq26.2.

Identifier: DOID:0111843
Synonyms: HS6ST2-RELATED CONDITION; MENTAL RETARDATION, X-LINKED, SYNDROMIC, PAGANINI-MIOZZO TYPE; MRXSPM
Parent terms: is a syndromic X-linked intellectual disability; is a X-linked recessive disease; is a syndrome
Evidence codes: IAGP association of genotype and phenotype

Genes annotated directly (1):
- HS6ST2 (heparan sulfate 6-O-sulfotransferase 2): IAGP from ClinVar; IAGP from OMIM; IAGP from ClinVar PMID:25741868
